# meiotic spindle pole

Organism: Canis lupus familiaris
Source: Gene Ontology annotations
Aspect: cellular component
Evidence codes: IBA biological aspect of ancestor; IEA electronic annotation

Either of the ends of a meiotic spindle, a spindle that forms as part of meiosis, where spindle microtubules are organized; usually contains a microtubule organizing center and accessory molecules, spindle microtubules and astral microtubules.

Genes annotated directly (2):
- CNTRL (centriolin): located in, IEA
- KASH5 (KASH domain containing 5): is active in, IBA | located in, IEA

Identifier: GO:0090619
Parent terms: is a spindle pole; part of meiotic spindle
